Organism: Homo sapiens
Source: GeneSigDB
Tissue: Prostate
Study organism: Human
Platform: affy_U133A
Source paper: PMID 16951154, Table11

Genes (36):
- APAF1 (apoptotic peptidase activating factor 1)
- APLP1 (amyloid beta precursor like protein 1)
- BAD (BCL2 associated agonist of cell death)
- BIRC5 (baculoviral IAP repeat containing 5)
- CDC6 (cell division cycle 6)
- CDKN1A (cyclin dependent kinase inhibitor 1A)
- CKS2 (CDC28 protein kinase regulatory subunit 2)
- CLU (clusterin)
- CUL4A (cullin 4A)
- DHFR (dihydrofolate reductase)
- FKBP5 (FKBP prolyl isomerase 5)
- IL1RN (interleukin 1 receptor antagonist)
- KLK2 (kallikrein related peptidase 2)
- KLK3 (kallikrein related peptidase 3)
- MCM2 (minichromosome maintenance complex component 2)
- MCM4 (minichromosome maintenance complex component 4)
- MCM7 (minichromosome maintenance complex component 7)
- MYC (MYC proto-oncogene, bHLH transcription factor)
- NKX3-1 (NK3 homeobox 1)
- PAWR (pro-apoptotic WT1 regulator)
- PCNA (proliferating cell nuclear antigen)
- PDCD10 (programmed cell death 10)
- PRC1 (protein regulator of cytokinesis 1)
- PRDX4 (peroxiredoxin 4)
- RCBTB1 (RCC1 and BTB domain containing protein 1)
- RLN2 (relaxin 2)
- RRM2 (ribonucleotide reductase regulatory subunit M2)
- SIN3B (SIN3 transcription regulator family member B)
- SKP2 (S-phase kinase associated protein 2)
- SMARCD3 (SWI/SNF related BAF chromatin remodeling complex subunit D3)
- SPDEF (SAM pointed domain containing ETS transcription factor)
- THBS1 (thrombospondin 1)
- TK1 (thymidine kinase 1)
- TUSC3 (tumor suppressor candidate 3)
- TYMS (thymidylate synthetase)
- VHL (von Hippel-Lindau tumor suppressor)

Signature: Prostate_Ma06_42genes
Table 1. Genes differentially expressed by MAK-KR overexpression in LNCaP cells
